Organism: Drosophila melanogaster
Source: Alliance of Genome Resources disease annotations
Evidence codes: IEA electronic annotation

Associated genes (3):
- alpha-Spec (alpha Spectrin): implicated via orthology, IEA based on Spta1 (Mmu)
- Ank (Ankyrin): implicated via orthology, IEA based on ANK1 (Hsa), Ank1 (Mmu)
- hts (hu li tai shao): implicated via orthology, IEA based on Add2 (Mmu)

Disease: hereditary spherocytosis type 1
A hereditary spherocytosis that has material basis in an autosomal dominant mutation of the ANK1 gene on chromosome 8p11.21.
Identifier: DOID:0110916
Synonyms: ANK1-RELATED CONDITION; ANK1-RELATED DISORDERS; hereditary spherocytosis 1; HS1; SPH; SPH1
Parent terms: is a autosomal dominant disease; is a autosomal recessive disease; is a hereditary spherocytosis
